# TnrA-1 iModulon

Organism: Bacillus subtilis 168
Source: iModulonDB, dataset modulome
Method: independent component analysis of an RNA expression compendium
Expression variance explained: 1.11%

Member genes:
- ybfA (BSU_02160): unknown [Transcription]
- ybfB (BSU_02170): unknown [Carbohydrate transport and metabolism]
- cotJA (BSU_06890): unknown [Function unknown]
- bcaP (BSU_09460): branched-chain amino acid transporter
- appD (BSU_11360): oligopeptide [SW|ABC transporter ](ATP-binding protein)) [Inorganic ion transport and metabolism]
- appF (BSU_11370): oligopeptide [SW|ABC transporter ](ATP-binding protein) [Amino acid transport and metabolism]
- appA/1 (BSU_11381): oligopeptide ABC transporter
- appA/2 (BSU_11382): oligopeptide ABC transporter
- appB (BSU_11390): oligopeptide [SW|ABC transporter] (permease) [Inorganic ion transport and metabolism]
- appC (BSU_11400): oligopeptide [SW|ABC transporter] (permease) [Amino acid transport and metabolism]
- oppA (BSU_11430): oligopeptide ABC transporter (binding protein) [Amino acid transport and metabolism]
- oppB (BSU_11440): oligopeptide [SW|ABC transporter] (permease) [Inorganic ion transport and metabolism]
- oppC (BSU_11450): oligopeptide [SW|ABC transporter] (permease) [Amino acid transport and metabolism]
- oppD (BSU_11460): oligopeptide [SW|ABC transporter ](ATP-binding protein)
- oppF (BSU_11470): oligopeptide [SW|ABC transporter] (ATP-binding protein)
- ykzN (BSU_13169): unknown
- yocS (BSU_19350): putative sodium-dependent transporter [Function unknown]
- yoyD (BSU_19579): unknown [Function unknown]
- yodF (BSU_19580): unknown
- ilvA (BSU_21770): threonine dehydratase [Amino acid transport and metabolism]
- ilvD (BSU_21870): dihydroxy-acid dehydratase (2,3-dihydroxy-3-methylbutanoate, 2,3-dihydroxy-3-methylpentanoate) [Amino acid transport and metabolism]
- yrhP (BSU_27100): unknown [Amino acid transport and metabolism]
- leuD (BSU_28250): 3-isopropylmalate dehydratase (small subunit) [Amino acid transport and metabolism]
- leuC (BSU_28260): 3-isopropylmalate dehydratase (large subunit) [Amino acid transport and metabolism]
- leuB (BSU_28270): 3-isopropylmalate dehydrogenase [Energy production and conversion]
- leuA (BSU_28280): 2-isopropylmalate synthase [Amino acid transport and metabolism]
- ilvC (BSU_28290): ketol-acid reductoisomerase (2,3-dihydroxy-3-methylbutanoate, 2-acetolactate) [Amino acid transport and metabolism]
- ilvH (BSU_28300): acetolactate synthase (small subunit) [Amino acid transport and metabolism]
- ilvB (BSU_28310): acetolactate synthase (large subunit) [Amino acid transport and metabolism]
- braB (BSU_29600): branched-chain amino acid transporter
- floT (BSU_31010): membrane-associated scaffold protein [Function unknown]
- yuaF (BSU_31020): NfeD family protein NfeD2 [Post-translational modification, protein turnover, and chaperones]
- nupN (BSU_31540): lipoprotein, part of guanosine transporter [Function unknown]
- thrB (BSU_32240): homoserine kinase [Amino acid transport and metabolism]
- thrC (BSU_32250): threonine synthase [Amino acid transport and metabolism]
- hom (BSU_32260): homoserine dehydrogenase (NADPH) [Amino acid transport and metabolism]
- cimH (BSU_38770): transporter for citrate (proton symport)
- yxjG (BSU_38960): putative methionine synthase

Regulator: TnrA
Category: AA/Nucleotide Metabolism
Overlap with the known regulon: precision 61%, recall 27%
